Gene signatures from one study
Organism: Homo sapiens
Source: MSigDB 2026.2.Hs, chemical and genetic perturbations

81 genes: AGTRAP, RPS15, SNAPC2, CCDC9, SERTAD1, MARCHF2, MAP1LC3A, MTA1, RAB13, AKAP8L, SGSH, PEX10, LZTR1, ZBTB17, KCTD17, ERF, UBXN1, MZT2A, BTBD6, ZBTB48, PRKRIP1, COPS6, IRF7, CPSF4, ARHGEF1, SART1, FBXO6, TRIP6, MIIP, THAP8, TRMT2A, DAXX, DUS1L, NUDT14, USF2, CEP131, COPS9, PCYT2, DMAP1, PICK1, TMEM160, MICALL2, PNKP, ENDOV, ZDHHC8, DDAH2, ZNF672, SNRNP70, DNAJC4, IFT43, CHMP6, CCDC28B, EML3, HEXD, XRCC1, PRKD2, PPP1R35, JUND, PEX39, TNFRSF18, EIF3G, ANAPC11, PARD6A, MEA1, RFNG, RING1, PMF1, CLASRP, ARID5A, CCDC12, TYK2, CADM4, ZNF219, RPS9, LAMTOR4, MBLAC1, SNRNP35, MZT2B, ANO9, SIRT7, ERCC1
These are: Genes identified as 'protective' by Univariate Cox analysis of genes associated with Tregs in the TCGA breast cancer cohort. Source: tbj6913291-sup-0001-f1.docx. Table S1. Type=Protective.
Set name: MA_BREAST_CANCER_TREG_PROTECTIVE_GENES

12 genes: ARHGAP39, DGAT1, DLAT, GPAA1, HGH1, MAGT1, PANX1, PPFIA3, SEC63, SLC19A1, THEM6, VTA1
These are: Genes identified as 'risk' associated by Univariate Cox analysis of genes associated with Tregs in the TCGA breast cancer cohort. This gene set consists of regulatory T cell (Treg)-associated prognostic genes that are highly expressed in the high-risk breast cancer cohort. These genes are associated with pathways related to tumor progression and immunosuppression, including the JAK/STAT, TGF-beta, and Wnt signaling pathways. Their expression pattern is characteristic of a tumor microenvironment with high Tumor Immune Dysfunction and Exclusion (TIDE) scores, suggesting a high potential for immune evasion. In clinical models, higher expression of this set correlates with advanced TNM stages, poor overall survival, and a lack of sensitivity to both immunotherapy and standard chemotherapy. Source: tbj6913291-sup-0001-f1.docx. Table S1. Type=Risk.
Set name: MA_BREAST_CANCER_TREG_RISK_GENES

Publication: Ma J et al., PMID 40224950
Abstract: his gene set comprises Treg-associated prognostic genes whose expression characterizes the low-risk breast cancer cohort and a favorable clinical prognosis. These genes are significantly associated with leukocyte-mediated immunity, the NF-kappa B signaling pathway, and active immune response-regulating cell surface receptor signaling. The set reflects a tumor microenvironment with high levels of immune cell infiltration. Higher expression of these genes is predictive of a positive response to immune checkpoint inhibitors and increased sensitivity to chemotherapeutic agents such as cisplatin and paclitaxel.
